# autosomal dominant craniodiaphyseal dysplasia

Organism: Rattus norvegicus
Source: Alliance of Genome Resources disease annotations
Evidence codes: IEA electronic annotation

A craniodiaphyseal dysplasia that has material basis in heterozygous mutation in the SOST gene on chromosome 17q21.

Associated genes (1):
- Sost (sclerostin): implicated via orthology, IEA based on SOST (Hsa)

Identifier: DOID:0080807
Synonyms: CDD
Parent terms: is a autosomal dominant disease; is a craniodiaphyseal dysplasia
